Organism: Bos taurus
Source: Gene Ontology annotations
Aspect: biological process
Evidence codes: IBA biological aspect of ancestor; IEA electronic annotation; ISS sequence or structural similarity

Genes annotated directly (5):
- GAA (alpha glucosidase): involved in, IEA; ISS; IBA
- AGL (amylo-alpha-1, 6-glucosidase, 4-alpha-glucanotransferase): involved in, IEA; IBA
- PYGB: involved in, IBA
- PYGM: involved in, IBA; IEA; ISS
- PYGL: involved in, IBA

Genes annotated directly: involved in, IEA (4):
PGM2, PHKA1, PHKG2, STBD1

Further genes annotated to more specific terms (4):
ATG12, ATG2A, ATG3, RB1CC1

GO term: glycogen catabolic process
The chemical reactions and pathways resulting in the breakdown of glycogen, a polydisperse, highly branched glucan composed of chains of D-glucose residues.
Identifier: GO:0005980
Synonyms: glycogen breakdown; glycogen catabolism; glycogen degradation; glycogenolysis
Parent terms: is a glycogen metabolic process; is a glucan catabolic process
Child terms with annotated genes: glycophagy (6)
